Organism: Mus musculus
Source: Alliance of Genome Resources disease annotations
Evidence codes: IEA electronic annotation; TAS traceable author statement

Associated genes (1):
- Katnip (katanin interacting protein): implicated via orthology, IEA based on KATNIP (Hsa) | implicated, TAS (Katnip<Gt(RRG309)Byg>) PMID:26714646

Disease: Joubert Syndrome 26
A Joubert syndrome characterized by global developmental delay and cerebellar hypoplasia that has material basis in homozygous mutation in the KIAA0556 gene on chromosome 16p12.
Identifier: DOID:0110995
Synonyms: JBTS26; KATNIP & KIAA0556-RELATED DISORDERS; KATNIP-RELATED CONDITION; KIAA0556-RELATED DISORDERS
Parent terms: is a Joubert syndrome
